Organism: Homo sapiens
Source: DisGeNET, all sources
Class: Disease or Syndrome

Score below 0.1, mostly text-mined (6):
XIAP IL2RA ISG20 TGFB1 CD274 FOXP3

Disease: Granulomatous hepatitis
UMLS: C0235369
